# endoplasmic reticulum to cytosol transport

Organism: Homo sapiens
Source: Harmonizome dataset GO Biological Process Annotations
Set type: biological process
Association: gene-biological process associations from curated gene annotations
Measurement: association by literature curation

The directed movement of substances from endoplasmic reticulum to cytosol. (Gene Ontology, GO_1903513)

Genes (7):
NOL3, CCL3, CCR5, RYR2, RYR1, TRDN, FKBP1B

Link: http://amigo.geneontology.org/amigo/term/GO:1903513
